Organism: Homo sapiens
Source: Probes & Drugs

Targets (8):
- CTSF (cathepsin F): covalent; biochemical pActivity 5.74
- CTSS (cathepsin S): covalent; biochemical pActivity 6.53
- CTSV (cathepsin V): covalent; biochemical pActivity 6.05
- CTSB (cathepsin B): covalent; biochemical pActivity 8.1
- CTSK (cathepsin K): covalent; biochemical pActivity 5.93
- CTSC (cathepsin C): covalent; biochemical pActivity 6.72
- CTSL (cathepsin L): covalent; biochemical pActivity 6.64
- CTSH (cathepsin H): covalent

Compound: PD140511
